Organism: Homo sapiens
Source: Probes & Drugs

Targets (11):
- HDAC8 (histone deacetylase 8): cellular pActivity 4.27
- HDAC5 (histone deacetylase 5): cellular pActivity 4.27
- HDAC7 (histone deacetylase 7): cellular pActivity 4.27
- HDAC4 (histone deacetylase 4): biochemical pActivity 4.36
- HDAC6 (histone deacetylase 6): biochemical pActivity 5.62
- HDAC11 (histone deacetylase 11): cellular pActivity 4.27
- HDAC1 (histone deacetylase 1): biochemical pActivity 4.42
- HDAC9 (histone deacetylase 9): cellular pActivity 4.27
- HDAC2 (histone deacetylase 2): cellular pActivity 4.27
- HDAC3 (histone deacetylase 3): biochemical pActivity 4.17
- HDAC10 (histone deacetylase 10): cellular pActivity 4.27

Compound: NCC-149
